lateral parabrachial nucleus
Homo sapiens, Harmonizome dataset Allen Brain Atlas Prenatal Human Brain Tissue Gene Expression Profiles

The lateral parabrachial nucleus induces thirst by stimulating the median preoptic nucleus. It gets its name from its location relative to the superior cerebellar peduncles, which is also known as the 'brachia conjunctiva'. [WP,unvetted]. (Uber Anatomy Ontology, UBERON_0003007)

Set type: tissue
Association: gene-tissue associations by differential expression of gene across tissues
Measurement: gene expression by microarray

High expression (765):
VSTM1, CALCR, SMIM10L2B, PEG10, IRX4, ADCYAP1, ZBED2, TSGA10IP, LILRA3, ACOT12, NBEA, TSPEAR-AS2, SCN7A, SMIM24, VDR, OR2L3, PAX5, PTPRH, CCDC198, ENO3, GALNTL5, INPP5J, NKIRAS1, IRX6, PRRT4,
HTR2C, CERT1, RUNX1, KRT18P55, PRL, NMB, LAIR2, C16orf82, CBLN1, DNAJC21, AGMO, CALCA, ADAM2, XK, PMCHL2, MOBP, KLHL34, TH, MAJIN, CALCB, RFPL4A, GABRR1, PCSK1, PLAC1, SLC2A13,
ERAS, SCFD1, KCNK13, NINJ2, CPXM2, CCDC68, GRK1, SPHAR, PBX3, SCN3B, STAT4, ARHGAP24, HTR1E, USP53, TAC1, TFAP2B, MAG, SGCZ, NPS, SUGT1P3, DUSP7, IRX2, MOG, GALR1, RFK,
UNQ6494, NCKIPSD, TNNT1, GHITM, SLC22A16, PTS, LHFPL4, SELENOM, EPHA10, CIB4, SLC15A2, SLC6A11, IRX2-DT, COL8A2, IP6K3, SCG2, COX18, SKAP1, CCDC6, ZP1, OOEP, PPP1R26, GJC2, FAM20B, FURIN,
CDHR2, GALNT9, TLX3, BNC2, CDC50A, GSTA1, CRNDE, FAM89A, CNPY1, PCDH15, B4GALT6, PMCH, PODNL1, PCDH9, RERG, C12orf76, CDH18, STX11, LINC00954, THRSP, CATSPERE, GOLT1A, SLC25A25, TTC7B, CEACAM4,
LRRK2, OR2M7, PHOX2B, CLIC5, NLRP11, PNLIPRP2, KLRC4, HS6ST2, OLFM4, CTXN2, DCUN1D2, ISOC2, XYLT1, ADGRE5, FAM47E, SPRYD3, MC4R, GABRE, TMEM190, SMIM10L2A, LCLAT1, BAIAP3, NDST4, APOD, SERTAD4-AS1,
SLC6A4, CISD1, NMS, GPRASP2, DHRS2, LINC00626, AMPD3, TMEM41B, SYCE1L, FAM169A, CCL20, C11orf97, DMRTC1, GARIN5A, RADX, SCGB2A1, ZFP42, SLC17A8, CCDC140, MPP7, DBH, PACSIN1, CCR6, CLRN1, VAT1L,
PLD6, FBXL18, NEIL2, KLRG1, ALDOB, TEX38, NOVA1, TSLIG3C, ISG20, ARHGEF37, CALB1, GSTA2, CTXN3, RRAD, PTF1A, PAX3, PHLDA3, FSTL4, GALNT13, C5orf58, CMTM1, ATP5IF1, LCE2C, SHISAL2A, HDDC2,
TNIP3, LBX1-AS1, DKK2, ALOX5, NMUR1, AMDHD1, TNFRSF6B, LKAAEAR1, TMEM74B, PPP1R3E, KLK8, OLIG1, SULT1A4, LGALS2, IRX3, IMPACT, BIRC3, SLIRP, PRKAR2B, AVPI1, PTGER3, NPPB, TOM1L2, PLSCR5, TMEM235,
ATP6V0A4, NDUFC1, OTP, GPR143, TUFT1, MFGE8, MCHR1, NPHS1, PDYN, RASGEF1A, SLC7A4, HTR7P1, MEIS3P1, BORCS7, BAG1, MAGEL2, LRRC56, ERO1A, RABGGTB, TMEM229A, DCAF12L2, MGAT3, SNHG14, KLRC2, VWC2,
LYPD5, POU2AF1, PON3, FOXP2, ENPP6, LINC00310, LONRF2, RAB11FIP1, LINC00671, SPSB2, EBF3, PROC, NGB, RAB27B, PRSS2, ANKRD20A9P, INSYN1, UGT8, AMHR2, TMEM196, MED7, WHAMMP3, C22orf42, EN1, IRX5,
HPCAL4, NPPC, TNNI3, ZBTB47, RFX5, AQP11, GABARAPL3, CNN1, MXD1, SPAG4, TAFA5, PRPH2, SOWAHD, CCDC178, UGDH, SLC6A2, BEX3, TMEM255A, LOC100128239, NRN1, CPLX4, EN2, RILP, BEX5, CHST4,
CD6, ITIH6, SFI1, GPR68, TSGA10, ABHD12, NXF2, PRSS3P2, CCL18, LPCAT2, COPRS, PHLDA2, CAMKMT, REEP5, PGM3, PRSS1, MEIS1, CBX7, NTSR2, CCDC110, RD3, SYT12, GARRE1, ZMYND12, FTH1P20,
TRIM25, SULT1A2, PPP1R3C, RIPK2, UQCRHL, TMEM163, SLC5A12, SNX10, TTC39A, ACBD7, GPR26, LINC00942, IL13RA2, GPRASP1, HPRT1, LOC440895, MAP9, CBLN2, SYT10, LPO, DAPL1, FAM182B, SHC4, SHE, PRSS30P,
TIMM50, PCBD1, SLC18A2, BEX1, LOC728392, LONRF3, KRTAP5-2, UBL3, RBKS, MAFG, RBAKDN, MAB21L1, MKX, PCP4L1, SNHG20, ENDOD1, CREBL2, RTP1, PTPMT1, UBE2N, LINC-PINT, KLRC1, SEMA5A, TRPC5OS, KCNJ16,
SLCO1A2, NDUFAF4, SYTL1, RGS4, RAB25, PRR29, SGCG, BTBD3, ARHGEF4, ADIRF, VEGFB, PREPL, FTH1P14, AHI1, SLC5A7, DHDH, MAP1A, ESR1, SUSD5, RASAL1, CHADL, IL15, NXF5, PIGK, MIGA2,
SIRT2, S100A6, PLB1, TRAPPC13, CHRNA6, KCNMB2, C17orf67, ANKRD9, LOC389607, ATP8A1, COL8A1, RHOXF1, TEX26, PTGS1, STAT5A, SH2D5, KCNIP4, KASH5, NOP14-AS1, PTER, LZTS3, TMC4, VAV1, FGF1, TRIM66,
PTCHD1, STEAP2, IRAG1-AS1, GSTA5, FOXH1, ERMN, PRSS3, OMG, TSPAN8, GALNT11, SPEF1, LRRC37A3, ACTR3C, CACNG8, CACYBP, XIAP, PAXIP1-DT, TMEM191A, PAX2, MGC24103, ZNF774, DEFB119, LOC100294362, PABPC1L2A, KCNA5,
PRLR, HGC6.3, LUZP2, C6orf132, MBP, CYP26B1, CFAP74, SPTLC1, FGL1, CEACAM21, SLC17A6, SGIP1, FAM185A, ZNF876P, NMBR, CYP2A6, LINC00886, CPAMD8, SEPTIN8, PON1, GSX2, CHST1, NXPH1, GJB6, TYR,
PARP3, GAREM2, FNDC8, DIO3OS, AFAP1-AS1, PCP4, CAPN12, ABCA13, PSMD12, SHISA3, SEC11C, CD300A, C1orf122, CXCL3, MMD, NECAB2, LGI2, PTGR3, NPFF, NAA11, FAM24B, SETDB2, NXPE2, EEF2K, PELP1,
LDHD, AQP9, FBXL13, TRHR, LOC440084, KLRC3, LIMK1, P2RY12, FUT3, PDE11A, AOC2, CPE, NR0B1, CCDC74B, MYH6, FGF10, P2RY13, CAPN3, LYRM9, PNPLA4, SYTL5, TMEM191C, CST5, UBD, NET1,
SPIN2B, DKFZp434L192, CLC, GJB7, HAR1A, ZNF483, ASPHD1, BLCAP, LIN7B, RSPO4, FAM225A, AGXT2, HLA-DMA, AMTN, PARK7, TF, NEBL, CRYBG1, KLHDC9, TRUB1, NDUFAF8, EVPLL, GLRA3, PRKACG, AGMAT,
SERPINB9, CNP, OPRM1, SELENOF, C10orf71, SLC12A4, CFAP44, CHMP1A, DLK1, WNT10A, POU4F1, SPMIP5, EMC7, DMGDH, FAM133A, ASH1L-AS1, HNF1B, ENPP5, RPS6KA6, SPATA6L, ATP10B, CD180, EML2, SOD1, LINC01116,
GPR17, TMEM42, TAFA4, IRAK1, CAMK2N2, THEM4, GSTA3, FUT1, UQCRFS1, SIK3, UBAP1L, DDC, ZNF408, PEDS1, SLC34A3, CST3, NT5E, CHAD, SPARCL1, LRRC36, SMAD7, PLK5, RAB18, SPIN2A, DTWD2,
ZNF25, CFAP95, SPATA4, FOXD1, LINC00515, CD5, KRTAP10-5, TPD52L1, SFTPC, TSPYL4, OAS2, LIPI, SLC22A4, OCM2, SNCG, OASL, SH3D19, TEKT5, LRRIQ4, ATP12A, EGFLAM, CTNNA3, UNC5B-AS1, SMIM29, OLFM3,
PRKAA2, CAPN1, DPYS, KCNE2, SEMA4B, RAB6D, SPX, LGI3, VAPA, CLDN8, RAD51AP2, CCDC74A, NEBL-AS1, PPARGC1B, GHRH, BEX2, OR2L13, NTRK2, TMEM17, SUN5, LINC03124, MYRIP, MVP, SHFL, ARL8B,
AQP7P1, FAM219A, OLIG2, TIRAP, TRAF3IP3, PSMB10, GLDN, FIBIN, LHX9, OR8D4, ABLIM2, RESP18, PRNP, SYT17, ZMYND10, SDR42E1, LPA, ANKRD55, LOC388882, BMP2, MARCHF10, CFC1, GLYATL1, CYSTM1, COX6C,
ABLIM3, YIPF7, TRAPPC9, EMC2, MRPS25, SIAE, TTC29, MKKS, STARD7-AS1, ASB2, TRAPPC3L, RAPSN, MYO3B, IRX1, HTR5A, PLA2G4E, FAM234B, CATSPER2, LMNTD2, EMB, VAV3, CASK, IGSF1, PPP1R16B, TNFSF4,
WTIP, IL7R, RSPH4A, MAL, PMP2, BRICD5, AGPS, FAM3B, GPC3, KLRB1, SERPINA6, CHST8, CAPSL, GYG2, STRIP2, ACAN, LOC100132304, SPATA12, EFEMP1, FTHL17, BNIP3, P2RX6P, TNP1, FAM86B3P, PHACTR2,
CNBD2, SLC25A41, GRM8, OSTM1, EDNRB, ADSS1, WFDC5, SOCS1, F2, ALG6, TRPC2, CLDN9, FRMD5, CAPS2, BCO2, NRTN, NLRP3, DENND5A, CALM2, TMEM45A, GREB1L, SPRYD7, MAP2K3, MALL, GLUD1,
SCML4, GSG1L, LY75, SCHIP1, MGAT4A, RNF139, CLCN5, CALHM6, SAMD11, TRPM2, IZUMO1, NRCAM, SLC6A10P, AUH, MMGT1

Low expression (807):
DHX38, TTC27, CEACAM1, RTF2, HILPDA, DVL3, FOXO3, PINX1, NELFCD, TXNL4B, INO80, DAG1, ZNF207, QARS, EIF2AK1, SAMD4B, ZNF519, TIMM44, GTF2IRD1, TOP1P1, HDAC3, TOB2, RNPEP, MAP2K6, ZNF100,
TBC1D31, CHD8, KDM5B, EHMT1, PRCC, ZNF799, REL, MDC1, OSGEPL1, WRAP53, POLG, PLEKHG2, GMEB1, MRPL58, USP30, PABPC3, GSPT2, ZNF430, RBM4B, UBE2G2, PARP16, NHLRC2, PXMP4, LOC441722, PAX8-AS1,
EMSY, ITSN1, NUP160, ZNF81, PWP2, TUBGCP2, SETDB1, RBM6, COPG1, NUP155, IMPDH2, F2R, ADGRA3, LOC100128361, ORC2, HNRNPCL1, CUEDC2, NPR2, EFTUD2, DCAF1, LOC100130331, HAUS7, TALDO1, CRAMP1, CCT3,
KIAA0586, PSMA7, ILF3-DT, HERPUD2, ZNF581, DAZAP2, BRPF1, NOL8, PPIE, SRP68, PSMD13, KLC1, LOC148709, EP400, PSEN1, EXD2, METTL23, BSDC1, REXO4, MCM6, ZXDC, CYBC1, UBN1, PCBP4, MAF1,
MORC2, DCAF5, TOP1P2, SSX2B, CBY1, VPS39, CCDC174, TRUB2, VN1R10P, METTL2A, APEX1, HYAL2, PI4KAP2, PRPF31, GAS6, PDE7A, PA2G4, POP1, SNX29P2, CAND1, ARFGAP2, CAPRIN1, PARG, KANSL1, METTL3,
NME6, RBL2, PUM2, SIRAL1, ARID3B, ARID1A, PARD6G, ZNF232, AP5Z1, PSMD11, CCP110, CTBP1-DT, RBM26, GPR161, NOB1, MRPL45, TRIP4, ZNF562, HSD17B7, LOC100418883, NXF1, CHERP, KHDRBS1, STX10, TTC17,
PPP4R1, STARD3, EIF4A1P4, USP10, STX2, PRDM2, PAK2, COLGALT1, SRRT, PABPC1P2, EIF2S3, LOC220729, TDG, PRIM2, PCDHB19P, HDAC2, SEC13, TWF2, LOC554206, ZNF407, F11, GNPAT, ACTR1B, CDK13, C9orf78,
TEPSIN, PHF21A, RALY, MRRF, LOC645181, ZNF70, UBE2Q1, ABCF2, NACA, MAP4K4, EDEM1, EIF3IP1, RNF5, NEK3, CYTH2, LAS1L, CCNT1, UBTD2, LUC7L, PRPSAP1, NCOA6, POTEKP, SNRNP200, TCERG1, PCED1A,
BPTF, CEL, NINL, CORO1C, RBM4, EIF2B4, DHX9, POTEM, EED, TSPAN14, ZNF140, NCK2, CAD, NUP205, CLP1, PWWP2A, EIF4A1, ACTB, HNRNPA1L2, AKR1A1, DCTN2, PEX11G, HPS6, RBM25, SAP30BP,
MEX3A, NAT10, GNAI2, C6orf89, SAMD8, SEPTIN4, SRSF5, CYFIP1, LOC81691, GPN1, SURF1, SRRM1, INTS9, PES1, MICAL1, DCX, ARL14EP, OSBPL11, EIF3D, PANX1, SRCAP, AIMP2, PSME4, PPIB, VMA12,
IGF2R, SASS6, MTG1, DAP, THUMPD1, HNRNPAB, LOC391334, RAD50, DNAJC18, M6PR, COG2, RAE1, MIDEAS, CPLANE1, U2AF1, NMT2, TFIP11, DOCK7, COQ8B, RUVBL2, FBXO46, PSMC3, NDUFS2, MYD88, KAT5,
SLAIN1, PLSCR3, LRRC20, ARHGEF2, NARF, KDM5D, CNOT2, SEC63, STK38, MCM3AP, AFG2B, LSM14B, EEF2, TMEM216, MED19, NKTR, CTC1, FUBP1, TMEM109, PPP1R14B, OBI1, WDR20, IK, C17orf107, UBE2R2,
KLHL20, SNW1, PARP11, ORC5, SRR, KDM1A, EIF4EBP2, ZNF766, MTG2, DNTTIP1, ATG13, SNRPCP2, BCL2L1, COG4, ACSS2, ZFP69B, TRIT1, PRR14, RAB8A, TAX1BP3, BAZ2A, LRRC42, RBM10, DNAJC28, STOML2,
RTL10, COMMD2, KATNBL1, WDR74, TULP3, TMEM69, COL11A2, HNRNPK, EP300, HUS1, PTPN1, TSKU, SF1, SSRP1, GNL2, ECD, PSMB3, ZNF780B, KLF13, POLR3D, NNT, MFN1, PUS1, SDHAF2, LOC729313,
PIH1D1, SLC24A5, TRPC4AP, EWSR1, SEPTIN12, BFAR, ACTBL2, NUP42, CRCP, LOC440461, TAF6L, IPO5, WDR70, SEC16A, SLC30A4, HNRNPU, DDX47, DHX8, PBDC1, SNRPC, KRIT1, POLR1H, TSC2, CFAP97D1, RRN3,
WNK1, KDM1B, IDH3B, SERINC2, EIF4A3, EIF3I, VASH1, KDM2B, GALNS, ZFP37, HADHA, PRDM4, IWS1, FEM1A, ZMAT2, MEX3B, CD1E, DBN1, RESF1, MAPK14, OXSR1, ADD2, KRT38, SIRT7, LOC131055,
ARFGAP3, MAD2L1BP, SKIC3, SMPD4, CEP70, NOP2, KDM4A, SIRAL2, UBE2I, UPF3A, HES6, ZNF678, GPATCH1, TNPO1, PRKX, USP39, ILF3, ZNF253, LOC727803, HHLA2, NUP62, ZNF721, PUS3, RAB17, EXT2,
LINC01560, XRN2, PRPF3, ZNF195, H2BC15, CATSPER4, TINF2, PGD, PCBP1-AS1, UBE2G1, ZNF792, ZNF407-AS1, TNPO3, DLL1, TUT4, EHMT2, GOLGA5, TWF1, MBD5, ZNF302, ZBTB14, EPHA4, ZNF675, TMEM161A, SDE2,
TMEM203, FNBP4, OSER1, VPS72, SUGT1P1, CEP170, PSMC5, LOC644450, CRK, SH3BP2, LRRC37BP1, SDHA, MLXIP, CAGE1, ZNF764, RPN2, CTU2, WNT3A, RRP7A, GGA1, SYNPO2L, DPYSL4, QRSL1, ACAD8, FAM32A,
ZNF695, GTF3C5, APC, STIP1, YARS2, CCNK, CSNK1E, TOP6BL, ZC3H14, SBNO1, AGA, NOC2L, CTCF, BLTP2, CEP41, LOC100132261, RNF8, KPNA3, RNF5P1, MFAP1, CA5BP1, ZNF733P, LOC284825, DDX5, RP9,
UTP15, SUMO1P1, H4C5, GIGYF2, HOXD12, SEPTIN7P9, IVNS1ABP, UTP3, ZNF160, ALKBH4, AHCTF1, GLYATL3, ZNF410, H2BW2, SOX4, ZNF277, ELOA, TENT4A, TMEM94, IGHMBP2, NFATC3, TOPBP1, GTF3C2, VPS37A, RBM3,
FUS, CASP2, TUT7, UCKL1, NUP133, GLIDR, VTA1, C8orf82, SRF, HINT2, RMND1, CDK5RAP3, RSRC2, FSCN1, SP9, ZNF383, RPP30, MRPL16, RNF32-DT, ARPC5, POGK, UGT3A1, AMDHD2, SLIRP-OT1, KNOP1,
ZNF665, DDX6, ATL2, NFYC, PCDHB5, ACACA, ZNF479, PPP1R12A, COG3, ANKIB1, USP4, LRRC57, DDX46, SMARCD1, SCFD2, MPHOSPH8, ZNF34, ZNF676, ERCC3, RNF185, VARS1, OR10G3, ATP5F1C, AP4M1, PROSER1,
HNRNPUL1, ZFP1, SF3A1, MORF4L2, TMED1, TUBB, WDR18, WNT5B, ALKBH2, MRPL24, GPC2, OXA1L, LMBR1L, MLH3, RAD51C, POLR2C, DROSHA, SNRPA1, ING1, ADPRM, LOC342541, MDH2, TMEM95, KRTCAP3, SKP2,
ELP5, SH3BP4, KIF7, MRM2, ZBTB48, TTN, DDX39A, ERGIC3, GOLGA6L5P, ERICH1, TMEM81, HRH4, CORO7, MIDN, LOC389842, TTC5, ACTR2, CCDC137, JMJD7, SNRPA, SEC24C, PMM2, GNB1, TTLL12, RUFY1,
CHD4, HM13, TSLIG3A, SNRPB, LZTS2, DUS2, PCDHB7, SYNPO, SERPING1, ICE1, VIPAS39, NONO, PRKDC, PPP1R10, COMMD7, RO60, MAGEE2, ATAT1, REPS1, RELA, H1-0, GPR107, H2BC18, PPP1CA, XRRA1,
KANSL3, DYNC1I2P1, LINC00999, IL2RG, MRPL18, SMARCE1, WDR47, MAT2A, CBX1, GPR173, PRKY, KDM6B, ZNF3, MED12, GOLGA8J, UBE2L6, NME8, NFATC2IP, DCTN5, PAPSS1, MTMR1, ABRACL, SUGP2, ACTG1P4, SIN3B,
SERBP1, TRAPPC6A, CYP2C18, PAFAH1B2, ILF2, SEPTIN3, ALDH3A2, PDLIM7, STX18, TRIP12, ACSM3, XPO5, TOP3B, NUP85, FCSK, FRMD6, FUT4, BRME1, MAN2A2, EIF3F, SEC23B, MIS12, CTTN, RPL7L1, BTAF1,
RBFA, YAE1, APRT, GSS, SHPRH, KRTAP1-4, TMEM185B, CDK5RAP1, MCRIP1, NAA60, RBM5, PDCD11, LIMD2, FBXL12, ARHGAP21, PBRM1, NCOA1, ZNF728, VPS26C, PPIA, CEP128, TMEM260, MED13, RBMXL1, SLC39A1,
EIF3LP3, RAC1, SCAND1, UPF3B, H4C4, LSM2, ATG101, PLIN2, ZNF121, RNH1, MRPL42P5, ASXL1, TOR1B, ZNF668, ACOX3, CFAP73, CDC16, PRAME, ZNFX1, PUM3, ACOX1, INCENP, PHB1, RTF1, SEC31A,
NUP98, DDX56, RAET1E, SHLD1, CLK1, ZFAT, BZW2, FHIP1B, SRRM2, TUBA3E, ZFP91, VPS11, AAMP, DEFB104A, C21orf91, STIM2, ZNF32, ARMCX6, DPH5, ZNF736, ZNF428, IST1, CHCHD2, CHD1, KBTBD4,
HEMK1, WASL, CSNK1A1P1, AGO4, OR1A2, AP1B1, EIF4B, PSMC1P9, CDC123, KAT6B, ZNF234, IDH2, KLHL22, C14orf93, FBXW4P1, ZNF644, RPE, GCN1, SBF2, RNF24, PRRC1, CCT6A2P, ZNF501, MVK, ZNF626,
TRMT10C, RAB5C, ZNF737, ANXA8, LRRC8D, NUP153, ZNF154
